lipid metabolism disorders
Homo sapiens, Harmonizome dataset GAD Gene-Disease Associations

Set type: disease
Association: gene-disease associations curated from genetic association studies
Measurement: genetic association by data aggregation from genome-wide association and other genetic association studies

Genes (17):
ACADM, ANGPTL3, CELSR2, CILP2, GALNT2, GCKR, KCTD10, LIPC, LPL, MLXIPL, MTTP, PBX4, PON1, PSRC1, SORT1, TBL2, TRIB1
